Organism: Homo sapiens
Source: ChEA3 tissue library, ovary
Content: genes co-expressed with the factor in samples of this tissue

Co-expressed genes (300):
RBM38, ARHGEF17, LSM14B, RAI1, NCOR2, NPEPL1, RNF44, AHDC1, ASPNAT, SOX12, HCFC1, ATP13A1, GLI4, VPS51, ULK1, MIB2, TCEA2, DAB2IP, NEURL4, PLXNB1, CELSR1, AKT1, BRF1, TMEM129, PCNX3,
ARHGAP39, DVL3, VEGFB, PLXNA1, PRR12, LDB1, PLXNB2, MECP2, TSC2, PHRF1, PACS2, DGCR2, TAF4, PKD1P1, ZNF517, GOLGA2P7, TSPAN9, LIMS2, ARFGAP1, SEMA4C, PTPN23, SGSM2, WDR24, LRPAP1, LRP3,
ADAMTSL2, CCDC85C, CABLES2, ARVCF, ZNF444, SPTBN2, DNAJC5, TLE5, GAK, KIAA2013, CICP14, TMEM201, INTS1, DOK7, PPP1R16A, ERF, BTBD2, SLC12A7, ARFRP1, VWA1, ZNF687, ZBTB46, PIGQ, HDAC7, SCRIB,
LAMA5, DGKQ, WFS1, TIGD5, SETD1A, POLR2A, TBC1D17, B4GALT7, SAMD10, ADRA2C, TTYH3, EP400, CTBP1, WNK2, ARRDC1, RAB40C, ZDHHC8, SETD1B, PRELID1, ZNF618, TYSND1, RUSF1, MTCL2, UBE2O, CLDN3,
CEP170B, TBCD, MEGF6, GLIS2, CROCC, MAU2, SIX5, DENND4B, PRKD2, TRMT61A, SRCAP, PLXND1, CORO1B, IRF2BPL, MED16, OBSCN, PKD1P6, ZMIZ1, D2HGDH, BCL9L, CASKIN2, CHERP, GRK2, IFT140, NOTCH1,
OGFOD2, MGAT4B, ALKBH4, LEMD2, ZER1, ZFTRAF1, DGKZ, FBXL14, TAB1, CTDSP1, RPTOR, TRAF7, LZTS2, CLIP3, INPPL1, PLEKHM2, IRAK1, ZFP41, TMEM175, ZNF710, FASN, UBTF, FBXL19, HDAC10, ATN1,
RFX1, LRRC14, FUS, CSKMT, JMJD4, CLPTM1, RP11-1212A22.1, PEX16, EFEMP2, WDR6, TNK2, FAAP100, WASH2P, TNFRSF25, DMPK, FAM193B, MYH14, EPHB4, GATD3, IRF2BP1, NELFB, PTOV1, ITPK1, CDC5L, JAG2,
KMT2D, WASH3P, HDAC5, ANAPC2, UPF1, CPSF1, AGAP1, RAB43, CFAP410, CAMKK2, SCYL1, AGRN, AGAP3, NAA60, DIPK1B, LLGL1, E4F1, GPR137, USF2, EHMT1, NPRL3, CRB2, CTC1, PARP10, CRAMP1,
RXRA, PASK, DNAAF5, C1orf159, RTEL1-TNFRSF6B, EPS8L1, UCK1, POLD1, CSPG4P10, TESK1, FURIN, MCM2, TRRAP, BRD4, MED25, MOB2, RNF31, ZNF316, LENG8, CSK, ABCC1, LRFN3, LRP5, CHPF, PIGL,
LETM1, ABCA2, PCED1A, SCAP, ADGRL1, GTPBP6, NCDN, FOXK1, NDOR1, UNC5B, OGFR, TMEM94, UBAP2L, HID1, TMEM39B, MGRN1, CD276, SLC25A29, WIZ, AMDHD2, MXD4, SGSH, GPAA1, RABL6, HS6ST1,
MROH6, KCNT1, MPND, RAB11B, FGFRL1, IGHMBP2, NPHP4, KMT2B, KAT5, INF2, B4GALNT4, SLC1A5, ZMIZ2, CHTF18, CSNK1D, SNX21, DMWD, MINK1, ITGB4, TCF3, RHBDD3, GMEB2, MAP1S, GIGYF1, SCARF2,
MEX3A, SCRN2, VASN, DTX2P1, KDM4B, ARID1A, TELO2, OGFOD3, CDK18, DVL2, PLEKHG5, ZC3H4, ACTR1B, CNNM3, SBF1, GET4, PKN1, CIZ1, EXD3, FUZ, RNH1, AC016739.2, CABIN1, ADAMTS10, KLF13

Transcription factor: ZNF512B (zinc finger protein 512B)
